# MHC class II protein complex

Organism: Homo sapiens
Source: Harmonizome dataset GO Cellular Component Annotations 2023
Set type: cellular component
Association: gene-cellular component associations from curated gene annotations
Measurement: association by literature curation

A transmembrane protein complex composed of an MHC class II alpha and MHC class II beta chain, and with or without a bound peptide or polysaccharide antigen. (Gene Ontology, GO_0042613)

Genes (16):
HLA-DOB, HLA-DQB2, HLA-DRB3, HLA-DQA1, HLA-DPA1, HLA-DMA, HLA-DRB5, HLA-DRB4, GNAO1, HLA-DRB1, HLA-DOA, CD74, HLA-DMB, B2M, HLA-DRA, HLA-DQA2

Link: http://amigo.geneontology.org/amigo/term/GO:0042613
